GO term: ISG15 transferase activity
Species: Sus scrofa
Database: Gene Ontology annotations
Description: Catalysis of the transfer of ISG15 from one protein to another via the reaction X-ISG15 + Y = Y-ISG15 + X, where both X-ISG15 and Y-ISG15 are covalent linkages.
Identifier: GO:0042296
Parent terms: is a ubiquitin-like protein transferase activity
Child terms with annotated genes: ISG15 ligase activity (1)
Aspect: molecular function
Evidence codes: IBA biological aspect of ancestor; IEA electronic annotation

Genes annotated directly: enables, IBA; IEA (4):
- HERC5 (HECT and RLD domain containing E3 ubiquitin protein ligase 5)
- UBE2E1 (ubiquitin conjugating enzyme E2 E1)
- UBE2E2 (ubiquitin conjugating enzyme E2 E2)
- UBE2L6 (ubiquitin conjugating enzyme E2 L6)
